Bethlem myopathy 2
Xenopus tropicalis, Alliance of Genome Resources disease annotations

A Bethlem myopathy characterized by congenital hypotonia, myopathy and delayed motor development with eventual ambulation that has material basis in heterozygous mutation in the COL12A1 gene on chromosome 6q.

Identifier: DOID:0061201
Synonyms: BTHLM2; EDS, myopathic type; EDSMYP; EHLERS-DANLOS SYNDROME, MYOPATHIC TYPE
Parent terms: is a Bethlem myopathy; is a autosomal dominant disease
Evidence codes: IEA electronic annotation

Associated genes (1):
- col12a1 (collagen, type XII, alpha 1): implicated via orthology, IEA based on COL12A1 (Hsa)
